Compound: burimamide
Species: Homo sapiens
Database: Probes & Drugs

Targets (6):
- HRH4 (histamine receptor H4): biochemical pActivity 6.75; cellular pActivity 7.55
- ADRA1A (adrenoceptor alpha 1A): biochemical pActivity 5.86
- FFP: biochemical pActivity 5.2
- FBXO3 (F-box protein 3): biochemical pActivity 4.95
- HRH2 (histamine receptor H2): biochemical pActivity 5.11; cellular pActivity 5.4
- HRH3 (histamine receptor H3): biochemical pActivity 7.04
